Organism: Mus musculus (genes given as human orthologs)
Source: Harmonizome dataset Allen Brain Atlas Adult Mouse Brain Tissue Gene Expression Profiles
Set type: tissue
Association: gene-tissue associations by differential expression of gene across tissues
Measurement: gene expression by in situ hybridization

High expression (514):
LSG1, UGDH, DIP2C, REG1B, PCGF5, GJD3, GSTCD, AGXT2, MTHFD1, PAX3, ZNF496, TST, ZNF205, RPL27, NRN1L, STK32B, CDH24, ZNF226, MDH1B, IFT43, PIGL, IFT122, CXCL6, CCDC169-SOHLH2, SCRT2,
FCRL1, KRTDAP, PSD4, UBQLN2, RFX6, BCL10, PAPLN, LMTK3, ADGB, TRNT1, FGFBP3, ABCC4, DRD3, ACSS1, UBQLNL, NLRC5, FFAR3, BBS10, SLC24A1, GHRL, ICAM1, NRIP2, KCNH8, FXYD3, CLCF1,
NBAS, WDR26, RLN1, GPR55, SLC5A12, DNAAF19, WWTR1, NAGLU, OR6N1, C9orf40, HPF1, PLIN1, GPR132, SLC6A18, RELCH, PYGL, SLC25A42, TPX2, YWHAG, USH2A, DSG4, PIGH, ST18, PIGY, PDE6C,
TNFRSF14, RING1, ST3GAL6, NFKB2, FGF21, ANXA10, SLC67A1, EBP, CFAP96, THAP11, PDE6B, MAGEB5, LYST, MBD3, CEBPG, ID3, PRSS41, CXCL2, FBXO47, TCEANC, SLC15A4, RENBP, MSS51, SLC39A11, CXorf66,
MSL3, LYG2, PLS1, OR51E1, TTC16, KRT5, TBX22, MZT1, SLU7, KRT81, HEXIM2, KLRB1, AJUBA, ALDH5A1, PMEL, SSBP1, GALNT14, HOATZ, GC, DPP4, COL15A1, OR10A2, MIA, TTC4, SREK1,
SLC39A8, OVCH2, NT5E, USHBP1, AKNAD1, ALX4, DNAJC5G, CCDC97, PDCD1LG2, LRR1, ESRRB, GCFC2, DNAJC4, COL16A1, GMNC, PLAU, HTR4, C1QB, SLC25A34, PRSS45P, SLC26A5, MPZL3, DDX41, ARID1B, CCDC178,
TTC29, TLR9, EQTN, GPBP1, PLB1, KIZ, STPG4, GK, UCHL3, OSR2, SHCBP1, GUCY2D, GNAT2, ST8SIA6, C2orf81, TBC1D25, ZNF799, NDC1, TBC1D21, TRMO, WDR64, CLEC1A, BTN2A2, APOLD1, ACMSD,
GDF5, SPEF2, DCHS1, GALC, MID1, NAT8, EPHA10, CTC1, GPT2, NR2C2, OR56A4, RNASE13, CPB1, RHBG, GK2, SETX, ZC3H12A, UBE2W, JAG1, SYT5, ZNF23, GP1BB, PCDH9, TMEM127, HP,
ADGRD1, TMEM266, OPLAH, PPP2R3A, CHRNA3, C19orf18, VHL, TGIF2LX, FCAMR, RXFP2, PLEK, NR2E3, SPACA9, POFUT1, CLEC4A, CSRP2, CDC23, MDGA2, CST7, SLC26A1, C4orf33, ZFP37, ZNF689, LNX1, GCAT,
CHM, CEACAM20, PLCB2, SSTR1, GALNT6, DCAF13, ASB12, NUP98, HTR2C, ZCCHC17, TLCD2, FHAD1, DRD5, TPRG1, ZNF628, CTNNB1, B3GALT4, DBX1, MAU2, WDR75, BRCA2, OR9A2, C1S, CYP1A1, KCND1,
TCF7L2, DAND5, LIN28B, PPP1R11, DLGAP5, ADCY10, TRIM55, MARCHF1, TEX11, PRIM1, TNFSF8, CABCOCO1, PPIE, SPRY4, SNX13, MYO3B, TRPM7, LPXN, NR0B2, ZFTA, ING5, NPR2, GPR179, SERPINB12, MOCOS,
NXT2, DIAPH3, RAB33A, ZNF606, JADE3, WRAP73, GTPBP4, SLC10A3, RAB11A, CHAF1B, EPHA8, TRIM21, MCM7, SLC25A43, KCNK15, F2RL2, DTL, CACHD1, SERPINI2, MIB2, OR2B11, KIFC2, MARCHF11, CDC25C, OR10Q1,
OBI1, USP18, USP53, SORCS1, C4orf46, PATE2, UAP1L1, SARS1, POLG2, GHRH, NAP1L5, STXBP4, MKRN2OS, DDX11, NOS2, RTKN, BRD1, PKIB, PRKDC, SLC5A8, ST6GALNAC1, LRG1, FZD6, SLC13A2, G2E3,
SLA2, EPHB3, MYO1H, WIPF2, PCDHB5, CASP16P, PDS5A, SYCE3, CSTF2, SLC25A21, ZNF25, MLYCD, GABPB1, SLC7A11, MROH6, IL17RE, ADAMTS15, RBBP9, COL4A3, CLEC5A, FAM81B, CFAP57, HHEX, SPA17, SYS1,
KBTBD3, C11orf91, MAP10, MYOF, PGPEP1L, POLR3B, PRSS35, PPM1N, NADK2, AGO3, ELP1, MRPS24, NPY, PDGFC, MFSD1, CPT1A, OR10W1, NMUR2, KNTC1, SACK1D, LIN28A, C14orf39, MYO15A, SMARCA5, CLVS1,
ULK4, OR13C8, TFAP2B, PEG3, TMPRSS3, GZF1, SYK, LRP6, HOXD8, ID1, INMT, SHE, DCPS, SPO11, TMEM107, ZNF780A, ONECUT1, YWHAE, STAG3, MAB21L1, CERS3, KIAA0232, CHD2, CPXM1, NTN4,
PMS1, KCNJ11, TAF2, ASB10, LRFN3, HOXA9, PCSK4, SPATA33, TMEM177, FAM167A, SIKE1, NT5C3A, FAM221A, TTN, IWS1, BTBD16, ZCRB1, ZNF395, CHORDC1, SEPTIN12, TSPAN32, SNX30, CYB561D2, BTNL9, CHCHD4,
TAF15, ZBTB10, KLF2, CCNL1, CEP112, ZNF467, IL13RA2, KXD1, PTPRN2, RTP2, ASPA, DPP7, ZAP70, SEMA6A, CRX, ZNF175, PHYKPL, TNFAIP6, PI4KA, BDH2, DMAC2L, GRK4, VCF1, SLC6A12, MGME1,
IBA57, GPRC5A, PCDHB16, KMT2E, LDHC, TMOD3, ACRV1, B3GAT3, SERPINA10, IFT20, EFHC1, CFH, FPGT, GLRX2, IBTK, CBX7, FAM151B, ZFP28, TMEM222, HJV, ZBTB7A, TXNDC16, BPIFA3, AK4, TEX44,
CDC7, PPP3R2, SIPA1L2, XRRA1, LRRC46, PPP1R3B, DUSP23, PPARA, CTNS, CEP192, SLC25A41, SLC7A13, SPECC1, FAM13C, NAA25, PRPS1L1, LIN52, DCLK1, ADH4, CCL25, HVCN1, COMMD8, CD53, METTL15, CCIN,
TRIM8, FIRRM, USP44, USP40, ZMIZ2, MAST2, CCR2, TEKT3, GLP1R, ALOXE3, TMTC4, SERPINF2, OR1N2, TMC3

Low expression (449):
TIMD4 CHD1 CRP CNTD1 OR11L1 F2 DCBLD1 ADH7 S100A5 SDCBP2 F9 TNN PIPOX CCR9 CPXCR1 MPEG1 ZRANB3 AHSG MUC13 CDCP2 SKA2 GOLT1A TXK CREB3L3 OTOL1
FBP2 ITGB1BP2 ZMAT5 BRPF3 APLF GPAM RFC3 ACKR4 TSPEAR DNAL1 PROCR UGT2B10 FAM178B CLIC5 GSDMA ADAMDEC1 PHPT1 FBRSL1 ZNF148 RAB7B ATP6V1B1 URB2 CENPH RNF222 SLC44A5
GNMT VIL1 KMO CFAP299 SLC46A1 MAML3 LRCH4 ALDH1L2 LSM2 ST6GALNAC6 EXOSC6 XPA IL18BP SPATA16 MRPL57 BTN1A1 NUAK1 MAPKAP1 LEO1 ZBTB44 GABRA6 MS4A6A SYNRG MAGEA11 TMPRSS12
CCN5 ABHD2 APOBEC3B MEP1A NIBAN1 JAML LRRC26 AMZ1 TGFBRAP1 NXNL2 MRPS12 TLE6 SLC28A2 FGF6 SLC68A1 LPAR3 UPP2 CCDC39 TUT7 ATP6V1G3 TBC1D2 MSANTD1 DMRTB1 PARP3 DIABLO
ISX ARHGEF19 SPATA31G1 HEXD KCNV1 TMUB1 SMYD1 ZNF750 ZNF770 DET1 ACADSB ITGBL1 NFIL3 STN1 RAB2B TRIM27 TBX15 ATP12A STON2 CREM CCL2 NXPE4 OR13G1 FGD3 CXCR5
PRKCI FGL2 PCMTD1 GGT6 TM4SF4 FIGNL1 IL2RB CXCL16 CCDC8 NLRP10 CCDC70 HYAL3 IL7 NFU1 MRC2 AGRP LGALS3 CCDC14 BARX1 RGS1 RNF115 RRP36 KCNE2 SHISAL2B ASB2
DMRT2 PADI1 CDH3 MARVELD3 PIGM DTYMK ATP6V0A4 CD320 PIGN MAP3K13 FBLN5 AQP7 JMJD4 NIPSNAP3A SDF2L1 LRRC30 RNPEPL1 INHBC SLC28A1 MEPE MED22 SLA ZNF267 MEI1 F7
PDK1 MAJIN PLBD1 BMP6 SLCO5A1 C17orf58 IPMK SLC38A7 RRH ARFIP1 ZFAT FURIN PHF6 ZNF691 PRDX4 KRT24 GPN2 TAL2 TRAPPC1 TSPAN31 CEP70 BCORL1 DUOXA1 DDIAS CRABP2
LCK MPPED2 FOXP3 MRGPRE PALMD MYADM PCDHA6 BIK TM6SF1 MRPL46 B3GNT8 AIMP2 HOXA7 CD302 ZNF446 CDC34 ZIC4 GPR150 CRY2 POF1B C11orf86 FAM171A2 VSX1 GCC2 LRRIQ1
MTHFD2 NPHP4 CD177 UGT1A1 P4HA2 EXOC3L4 EAF2 ABRA C1GALT1 XKR7 ACADS OPRD1 CHD9 GALK1 CSNK2B THOP1 NLRC3 ZC3HC1 ZBP1 SERPINA5 TBXAS1 CISD3 E2F8 NASP GEMIN8
RUFY4 OTOR BAIAP2L1 LRMDA PAN3 CHST6 HDAC9 MCRS1 ZNF438 SNX5 TBXA2R NRAS SHD NIPBL TRIM60 AAR2 MANBAL WNT4 HILPDA CRYBB1 GFY CLDN6 SPTLC3 MUCL3 RSPO3
ARL5B TNFRSF8 MANEA ADAT2 ADA CHCT1 RNF7 PPP1R14B LCP1 NSMCE1 DACH2 E2F7 FAIM THRSP VPS37B ANKRD13C IFIT2 COL14A1 UBA7 LCMT1 SEH1L XKR5 FAM149B1 HTRA1 FMO5
ACOT8 RNASE4 CHSY1 MYO5C GCKR CIP2A ERLIN2 SLC52A2 BUB1 BBLN PAFAH2 GPT RALA TSPAN13 CEP290 TLR5 ANKRD22 CCDC146 S100A9 CALML5 CEP20 FBXO8 ELL3 SLC16A14 PTGDR2
MYH4 MDFIC C12orf42 IGF2BP3 UBE2F LDOC1 TCAF2 MSGN1 RPAIN CIB3 SLC4A1 PODN NUCB2 ATG10 POPDC1 SDR16C5 DCAF10 CD4 STKLD1 ETV3 PPM1D NTN1 PCDHAC2 LIME1 KMT5C
DHRS11 AP4B1 SI SPRY1 DSCAM PGR GUCA1B NLRP3 APOC2 FIMP1 NEGR1 YEATS2 SERTAD1 ACADVL SOST URB1 C1orf56 SLC35G1 PCDHB2 COQ8B KPNA7 CXCR2 AOC3 GAB2 ANKRD35
MANSC4 KIAA1614 OAS1 TMPRSS11D DEPP1 THG1L TMEM140 PROSER1 INPP1 TSTD1 ZBTB7C DHX34 SLC35B4 CEP152 SLC10A7 MSLN CENPQ C5orf47 DHRS7 KRTCAP2 MED10 ADAMTS8 PP2D1 FGD2 MRPL12
RNF167 ZNF658 INSM1 ZG16 TKFC NXNL1 RPUSD1 HS1BP3 FGF19 VSIG4 FBLN7 NAB2 CDX2 TRH PTH2R ZCCHC8 SLC17A5 ZBTB46 ZNF613 CAPG FOXK2 ADAM2 CCHCR1 LACTB EIF6
CACNA1S ADM PRKD3 PTPRT FAM227B COL9A1 PTAFR TMEM150B KLHL42 NHP2 TMEM117 CDH26 MFNG FBXL21P SLC16A6 DERA TAS2R7 MRPL52 DCAF4 C1orf35 MMP11 FMR1 TMEM69 SYNE4

Gene list: intermediate pretectal nucleus
